# sex reversal

Organism: Homo sapiens
Source: Harmonizome dataset HPO Gene-Disease Associations
Set type: phenotype
Association: gene-phenotype associations by mapping disease genes to disease phenotypes
Measurement: association by data aggregation

Development of the reproductive system is inconsistent with the chromosomal sex. (Human Phenotype Ontology, HP_0012245)

Genes (9):
CYP11A1, SOX9, WNT4, SRY, DHH, NR0B1, MAP3K1, CBX2, AKR1C2

Link: http://compbio.charite.de/hpoweb/showterm?id=HP:0012245
